Organism: Mus musculus
Source: miEAA, GO Annotations indirect mature

microRNAs (3):
mmu-miR-425-5p, mmu-miR-24-3p, mmu-miR-124-3p

microRNA set: light adaption (GO:0036367)
